Cell type: SN EBF2 GABA, allen brain
Species: Homo sapiens
Database: Human Reference Atlas ASCT+B tables
Located in: substantia nigra
Organ: allen brain
References: https://doi.org/10.64898/2025.12.15.694510

Gene markers (2):
- PAX7 (paired box 7)
- EBF2 (EBF transcription factor 2)
